fatty acid beta-oxidation using acyl-CoA oxidase
Macaca mulatta, Gene Ontology annotations

A fatty acid beta-oxidation pathway in which the initial step, which converts an acyl-CoA to a trans-2-enoyl-CoA, is catalyzed by acyl-CoA oxidase; the electrons removed by oxidation pass directly to oxygen and produce hydrogen peroxide, which is cleaved by peroxisomal catalases. Fatty acid beta-oxidation begins with the addition of coenzyme A to a fatty acid, and ends when only two or three carbons remain (as acetyl-CoA or propionyl-CoA respectively).

Identifier: GO:0033540
Parent terms: is a fatty acid beta-oxidation
Aspect: biological process
Evidence codes: IBA biological aspect of ancestor; IEA electronic annotation

Genes annotated directly (6):
- ACOX2 (acyl-CoA oxidase 2): involved in, IBA; IEA
- CRAT (carnitine O-acetyltransferase): involved in, IEA
- EHHADH (enoyl-CoA hydratase and 3-hydroxyacyl CoA dehydrogenase): involved in, IEA
- HSD17B4 (hydroxysteroid 17-beta dehydrogenase 4): involved in, IEA
- ACOX3 (acyl-CoA oxidase 3, pristanoyl): involved in, IBA; IEA
- ACOX1 (acyl-CoA oxidase 1): involved in, IEA; IBA
